GO term: matrilin complex
Species: Mus musculus
Database: Gene Ontology annotations
Description: A cartilage extracellular matrix complex that mediates interactions between major components of the extracellular matrix such as collagens and proteoglycans and contributes to their fibrillar network. Exists as an obligate homotrimer.
Identifier: GO:0120216
Parent terms: is a extracellular protein-containing complex; part of non-collagenous component of interstitial matrix
Aspect: cellular component
Evidence codes: IDA direct assay; IEA electronic annotation; IPI physical interaction

Genes annotated directly (4):
- Matn1 (matrilin 1, cartilage matrix protein): part of, IDA PMID:29310791; IEA
- Matn2 (matrilin 2): part of, IPI PMID:10224097; IDA PMID:29310791; IEA
- Matn3 (matrilin 3): part of, IPI PMID:10660556; IDA PMID:29310791; IEA
- Matn4 (matrilin 4): part of, IPI PMID:11279097; IDA PMID:29310791; IEA
